Gene list: plasma membrane bounded cell projection morphogenesis (GO:0120039)
Species: Danio rerio
Database: FishEnrichr library GO Biological Process 2018
Set type: genes annotated to a Gene Ontology biological process

Genes (37):
stk24b rac1b sgk2b ved tnikb bdnf pcdh18b srgap2 ntf3 si:ch211-195b13 LOC100537765 tnika sgk1 strada rac1a mink1 mnx1 rac1l map4k4 stk24a fmr1 shtn1 nckap1 gas7a pacsin1a
pacsin1b ngfa stk26 ankrd27 dclk1a ngfb rac2 stradb si:zfos-2326c3 inab nckap1l cad
